mitochondrial electron transport, ubiquinol to cytochrome c
Candida tropicalis MYA-3404, Gene Ontology annotations

The transfer of electrons from ubiquinol to cytochrome c that occurs during oxidative phosphorylation, mediated by the multisubunit enzyme known as complex III.

Identifier: GO:0006122
Parent terms: is a aerobic electron transport chain; part of mitochondrial ATP synthesis coupled electron transport
Aspect: biological process
Evidence codes: IEA electronic annotation

Genes annotated directly (3):
- CYC1 (cytochrome c): acts upstream of or within, IEA
- QCR9 (ubiquinol--cytochrome-c reductase subunit 9): acts upstream of or within, IEA
- QCR7 (ubiquinol--cytochrome-c reductase subunit 7): acts upstream of or within, IEA
